Structure: caudate-putamen
Species: Mus musculus
Database: Alliance of Genome Resources curated wild-type expression
Identifier: EMAPA:19095
Parent terms: part of dorsal striatum
Child terms with annotated genes: caudate nucleus (15); putamen (13)
Aspect: anatomical structure

Genes expressed here (252):
- Sema6c: (TS28, knock-in reporter); (TS28, western) PMID:17029982
- Drd1: (TS27, RNA in situ) PMID:10998124; (TS28, RNA in situ) PMID:10998124
- Pantr1: (TS28, knock-in reporter) PMID:26034286
- Slc30a3: (TS26, RNA in situ) PMID:12401442; (TS28, RNA in situ) PMID:12401442
- Ppm1f: (TS28, knock-in reporter)
- Slc9a6: (TS28, knock-in reporter)
- Pip5k1b: (TS28, RNA in situ) PMID:15018809
- Timeless: (TS28, RNA in situ) PMID:9891984
- Chat: (TS28, RNA in situ) PMID:25071457
- Grk5: (TS28, knock-in reporter)
- Zcchc12: (TS22, RNA in situ) PMID:18160706
- Uchl1: (TS28, knock-in reporter)
- Bcl11b (B cell leukemia/lymphoma 11B): (TS28, RNA in situ) PMID:15465497
- Pnck: (TS28, RNA in situ) PMID:17056143; (TS26, RNA in situ) PMID:17056143
- Penk: (TS27, RNA in situ) PMID:10998124; (TS28, RNA in situ) PMID:10998124
- Nsdhl: (TS27, immunohistochemistry) PMID:19631568
- Axl: (TS28, knock-in reporter)
- Cacna1c: (TS28, knock-in reporter)
- Kcnip2: (TS28, RNA in situ) PMID:16112838
- Slc1a3: (TS28, RNA in situ) PMID:8601800
- Rnf7: (TS28, immunohistochemistry) PMID:30269386; (TS28, knock-in reporter) PMID:30269386
- Fam89b: (TS28, RNA in situ) PMID:10512749
- Celsr2: (TS28, knock-in reporter)
- Mrtfa: (TS28, RNA in situ) PMID:16945101
- Oprd1: (TS25, RNA in situ) PMID:9502813; (TS26, RNA in situ) PMID:9502813
- Camk2n1: (TS28, RNA in situ) PMID:20693275
- Ncs1: (TS28, RNA in situ) PMID:9030700
- Foxo1: (TS28, RNA in situ) PMID:16326148
- Gpr155: (TS28, RNA in situ) PMID:20537985
- Cnr1: (TS28, RNA in situ) PMID:20537985
- Pdcd10: (TS28, RNA in situ) PMID:16455310
- Trerf1: (TS28, RNA in situ) PMID:12556907
- Adcy1: (TS28, RNA in situ) PMID:16615126
- Sorcs1 (sortilin-related VPS10 domain containing receptor 1): (TS28, RNA in situ) PMID:24715575
- Fez1: (TS28, western) PMID:18647754; (TS28, immunohistochemistry) PMID:18647754
- Pip4k2b: (TS28, RNA in situ) PMID:15018809
- Th: (TS23, immunohistochemistry) PMID:15649943
- Tlr7: (TS28, immunohistochemistry) PMID:22666391
- Ulk4: (TS28, immunohistochemistry) PMID:24284070
- Htr1b: (TS27, RNA in situ) PMID:16824687; (TS24, RNA in situ) PMID:16824687; 1 more
- Prkar2a: (TS28, RNA in situ) PMID:2619996
- Grm3: (TS28, knock-in reporter)
- Drd2: (TS28, RNA in situ) PMID:25071457; (TS28, RNA in situ) PMID:10998124; 1 more
- Clstn1: (TS26, RNA in situ) PMID:11161476
- Flrt3: (TS23, RNA in situ) PMID:21673655
- Rgs4: (TS28, knock-in reporter)
- Tac1: (TS27, RNA in situ) PMID:10998124; (TS28, RNA in situ) PMID:10998124
- Slc1a2: (TS28, RNA in situ) PMID:8601800
- Cbln1: (TS27, RNA in situ) PMID:16930405
- Adipor2: (TS28, knock-in reporter)
- Lypd1: (TS23, RNA in situ) PMID:21267068
- Prkaca (protein kinase, cAMP dependent, catalytic, alpha): (TS28, RNA in situ) PMID:2619996
- Oprm1: (TS26, RNA in situ) PMID:9502813; (TS23, RNA in situ) PMID:9502813; 1 more
- Gpr26: (TS28, RNA in situ) PMID:17363172
- Htr1d (5-hydroxytryptamine (serotonin) receptor 1D): (TS27, RNA in situ) PMID:16824687; (TS24, RNA in situ) PMID:16824687; 1 more
- Gabbr1: (TS28, knock-in reporter)
- Sema4f (sema domain, immunoglobulin domain (Ig), TM domain, and short cytoplasmic domain): (TS28, RNA in situ) PMID:21945643; (TS26, RNA in situ) PMID:21945643
- Fgf11: (TS28, RNA in situ) PMID:10644718
- Ahi1: (TS28, immunohistochemistry) PMID:18785627
- Phactr1: (TS28, RNA in situ) PMID:22766235; (TS27, RNA in situ) PMID:22766235
- Lmo4: (TS22, RNA in situ) PMID:10512198
- Ltk: (TS23, RNA in situ) PMID:37291945
- Hint1: (TS28, RNA in situ) PMID:12748294
- Mapkapk2: (TS28, knock-in reporter)
- Mir129-2: (TS24, RNA in situ) PMID:30578296; (TS27, RNA in situ) PMID:30578296; 1 more
- Adcy5: (TS28, RNA in situ) PMID:16615126
- Serpinb6a: (TS27, RNA in situ) PMID:9875564
- Kmt5b: (TS27, RNA in situ) PMID:36897941; (TS28, RNA in situ) PMID:36897941
- C030029H13Rik: (TS28, RNA in situ) PMID:16901643
- Dlx2: (TS28, immunohistochemistry) PMID:7965042; (TS27, RNA in situ) PMID:1687503; 1 more
- Gpr37: (TS28, knock-in reporter)
- Gpr3: (TS28, knock-in reporter)
- Camk2n1os: (TS28, RNA in situ) PMID:20693275
- Ms4a3: (TS24, immunohistochemistry) PMID:15704002
- Mtmr2: (TS28, knock-in reporter)
- Pcdhga12: (TS26, RNA in situ) PMID:10403819
- Krit1 (KRIT1, ankyrin repeat containing): (TS28, RNA in situ) PMID:16455310
- Foxp1 (forkhead box P1): (TS25, RNA in situ) PMID:12711548; (TS23, RNA in situ) PMID:12711548
- Lmo3: (TS26, RNA in situ) PMID:1507224
- Kirrel3: (TS25, RNA in situ) PMID:15908127; (TS28, RNA in situ) PMID:15908127
- Ctnnd2: (TS26, RNA in situ) PMID:10753311
- Neto1: (TS26, RNA in situ) PMID:15464227; (TS28, RNA in situ) PMID:15464227; 1 more
- Msi2: (TS28, immunohistochemistry) PMID:11588182
- Tpp1: (TS28, knock-in reporter)
- Npas2: (TS28, RNA in situ) PMID:9012850
- Cygb: (TS28, RNA in situ) PMID:16899760
- Mir181b-1: (TS26, RNA in situ) PMID:30578296; (TS24, RNA in situ) PMID:30578296
- Pde1b: (TS28, knock-in reporter)
- Oprk1: (TS25, RNA in situ) PMID:9502813; (TS23, RNA in situ) PMID:9502813
- Bsg: (TS28, RNA in situ) PMID:9572580
- Slc40a1 (solute carrier family 40 (iron-regulated transporter), member 1): (TS28, knock-in reporter)
- Flrt2: (TS23, RNA in situ) PMID:21673655
- Opalin: (TS28, immunohistochemistry) PMID:18490449
- Scg5: (TS28, RNA in situ) PMID:7824189
- Nos1: (TS27, immunohistochemistry) PMID:22262671; (TS26, immunohistochemistry) PMID:22262671
- Usp8: (TS28, immunohistochemistry) PMID:20633544; (TS27, immunohistochemistry) PMID:20633544
- Mir129-1: (TS26, RNA in situ) PMID:30578296; (TS24, RNA in situ) PMID:30578296; 1 more
- Rtn4rl1: (TS28, RNA in situ) PMID:14664809
- Prkar1a: (TS28, RNA in situ) PMID:2619996
- 4933409K07Rik: (TS28, RNA in situ) PMID:16901643
- Six3 (sine oculis-related homeobox 3): (TS27, RNA in situ) PMID:15973738; (TS25, RNA in situ) PMID:15973738; 1 more
- Ryr3: (TS27, RNA in situ) PMID:10788707; (TS28, RNA in situ) PMID:10788707
- Mbp (myelin basic protein): (TS28, immunohistochemistry) PMID:18490449
- Jph3: (TS28, RNA in situ) PMID:14559359
- Pcp4: (TS27, RNA in situ) PMID:12609609
- Pura: (TS28, immunohistochemistry) PMID:18413649
- Cited1 (Cbp/p300-interacting transactivator with Glu/Asp-rich carboxy-terminal domain 1): (TS28, RNA in situ) PMID:17047318; (TS27, RNA in situ) PMID:17047318
- Htr7 (5-hydroxytryptamine (serotonin) receptor 7): (TS28, knock-in reporter)
- Lmo1 (LIM domain only 1): (TS27, RNA in situ) PMID:2052354; (TS26, RNA in situ) PMID:1507224
- Slc6a9: (TS28, knock-in reporter)
- Kcnip4: (TS28, RNA in situ) PMID:16112838
- Kcnip1 (Kv channel-interacting protein 1): (TS28, RNA in situ) PMID:16112838
- Ptprd: (TS28, immunohistochemistry) PMID:27026654
- Wiz: (TS28, RNA in situ) PMID:9795207
- Ryr1: (TS28, RNA in situ) PMID:10788707
- Wfs1 (wolframin ER transmembrane glycoprotein): (TS28, RNA in situ) PMID:24694561; (TS23, RNA in situ) PMID:24694561; 2 more
- Fam3c: (TS28, immunohistochemistry) PMID:27256505
- Drd3: (TS28, RNA in situ) PMID:10998124
- B3galt5: (TS28, knock-in reporter)
- Tgfbr1: (TS28, knock-in reporter)
- Cxcr4: (TS22, RNA in situ) PMID:20681075; (TS23, RNA in situ) PMID:20681075
- Sstr1: (TS28, knock-in reporter)
- Rxrg: (TS28, RNA in situ) PMID:8901052; (TS24, RNA in situ) PMID:8199055
- Neto2: (TS26, RNA in situ) PMID:15464227; (TS28, RNA in situ) PMID:15464227
- Cdh11: (TS22, RNA in situ) PMID:8853994; (TS24, RNA in situ) PMID:8853994
- Acvrl1: (TS28, knock-in reporter)
- Ryr2: (TS28, RNA in situ) PMID:10788707
- Pip5k1c: (TS28, RNA in situ) PMID:15018809
- Manf: (TS28, immunohistochemistry) PMID:18718866; (TS28, RNA in situ) PMID:18718866
- Ablim2: (TS28, RNA in situ) PMID:17194709
- Tspyl2: (TS28, immunohistochemistry) PMID:16374801
- Dcx: (TS26, RNA in situ) PMID:38411929; (TS24, RNA in situ) PMID:38411929
- Esrrg: (TS26, RNA in situ) PMID:11025225; (TS24, RNA in situ) PMID:11025225; 1 more
- Npc1 (NPC intracellular cholesterol transporter 1): (TS23, RNA in situ) PMID:10936208; (TS28, RNA in situ) PMID:10936208
- Casp3: (TS26, immunohistochemistry) PMID:22048155
- Pcdh9: (TS27, RNA in situ) PMID:15905963
- Zfp503: (TS26, immunohistochemistry) PMID:23684982; (TS23, immunohistochemistry) PMID:23684982; 1 more
- Htt: (TS28, immunohistochemistry) PMID:27405468; (TS24, immunohistochemistry) PMID:27405468
- Cacng4: (TS28, knock-in reporter)
- Elmo2: (TS28, RNA in situ) PMID:31521773
- Gad1: (TS28, immunohistochemistry) PMID:18647754
- Unc5b: (TS23, RNA in situ) PMID:21673655
- Slc29a4: (TS28, immunohistochemistry) PMID:17408864; (TS28, RNA in situ) PMID:17408864
- Alk: (TS24, immunohistochemistry) PMID:16458083; (TS23, immunohistochemistry) PMID:16458083
- Dmd: (TS27, RNA in situ) PMID:7987307
- Kcnh5: (TS28, knock-in reporter)
- Sema3f: (TS26, RNA in situ) PMID:20006658; (TS28, RNA in situ) PMID:20006658
- Frs3: (TS26, RNA in situ) PMID:15094036
- Cntn5: (TS28, immunohistochemistry) PMID:28346043; (TS28, RNA in situ) PMID:28346043
- Fosl2: (TS28, RNA in situ) PMID:7700631
- Cdnf: (TS28, RNA in situ) PMID:17611540; (TS27, immunohistochemistry) PMID:17611540; 2 more
- Gpr6: (TS28, knock-in reporter)
- Cul5: (TS26, knock-in reporter) PMID:30269386; (TS28, immunohistochemistry) PMID:30269386; 4 more
- Gpr85: (TS26, RNA in situ) PMID:15018813
- Gtf2ird1: (TS23, knock-in reporter) PMID:17239664; (TS26, knock-in reporter) PMID:17239664; 1 more
- Piezo1: (TS24, RNA in situ) PMID:38411929; (TS26, RNA in situ) PMID:38411929
- B3galt2: (TS28, knock-in reporter)
- Pcdh11x: (TS27, RNA in situ) PMID:15905963
- Ptpro (protein tyrosine phosphatase receptor type O): (TS28, knock-in reporter)
- Mecp2: (TS22, immunohistochemistry) PMID:11809720; (TS28, immunohistochemistry) PMID:11809720; 5 more
- Mir181b-2: (TS24, RNA in situ) PMID:30578296; (TS26, RNA in situ) PMID:30578296
- Fam124b: (TS28, immunohistochemistry) PMID:23285124
- Sv2a: (TS27, immunohistochemistry) PMID:23937191; (TS22, immunohistochemistry) PMID:23937191; 3 more
- Kcnip3: (TS28, RNA in situ) PMID:16112838
- Casp12: (TS28, knock-in reporter)
- Sema5a: (TS28, knock-in reporter)
- Lsamp (limbic system-associated membrane protein): (TS23, knock-in reporter) PMID:24633737; (TS28, knock-in reporter) PMID:24633737; 1 more
- Nrcam: (TS25, RNA in situ) PMID:30766872; (TS25, immunohistochemistry) PMID:30766872
- Lingo1: (TS28, immunohistochemistry) PMID:18186492; (TS28, western) PMID:18186492; 2 more
- Atp8a1: (TS28, knock-in reporter)
- Camk1d: (TS26, RNA in situ) PMID:17056143; (TS28, RNA in situ) PMID:17056143
- Mmp17: (TS28, knock-in reporter); (TS23, RNA in situ) PMID:21267068
- Mirlet7d: (TS24, RNA in situ) PMID:31653921
- Znrd2 (zinc ribbon domain containing 2): (TS28, RNA in situ) PMID:10512749
- Fos: (TS27, immunohistochemistry) PMID:33504846; (TS26, immunohistochemistry) PMID:33504846
- Htr1a: (TS24, RNA in situ) PMID:16824687; (TS27, RNA in situ) PMID:16824687; 1 more
- Pdgfra: (TS24, RNA in situ) PMID:38411929; (TS26, RNA in situ) PMID:38411929
- Grik5: (TS28, knock-in reporter)
- Fzd1: (TS28, knock-in reporter)
- Ogdh: (TS28, RNA in situ) PMID:16901643
- Ccm2: (TS28, RNA in situ) PMID:16455310
- Jph4: (TS28, RNA in situ) PMID:14559359
- Ntrk3: (TS28, RNA in situ) PMID:8223273; (TS25, RNA in situ) PMID:8223273
- Ablim3: (TS28, RNA in situ) PMID:17194709
- Lmbr1l: (TS28, knock-in reporter)
- Elmo1: (TS28, RNA in situ) PMID:31521773
- Slc6a11 (solute carrier family 6 (neurotransmitter transporter, GABA), member 11): (TS28, knock-in reporter)
- Mtmr1: (TS28, knock-in reporter)
- Rgmb (repulsive guidance molecule family member B): (TS28, RNA in situ) PMID:15053976
- Syp: (TS28, RNA in situ) PMID:24694561; (TS27, RNA in situ) PMID:24694561; 1 more
- Grm1: (TS28, knock-in reporter)
- Epha4: (TS25, immunohistochemistry) PMID:14516691; (TS23, immunohistochemistry) PMID:14516691
- Mapk4: (TS28, RNA in situ) PMID:20956558
- Prkacb: (TS28, RNA in situ) PMID:2619996
- Lrrk2 (leucine-rich repeat kinase 2): (TS28, RNA in situ) PMID:20403420
- Stx12: (TS26, immunohistochemistry) PMID:12172780; (TS23, immunohistochemistry) PMID:12172780; 1 more
- Ccnd1: (TS26, immunohistochemistry) PMID:16627858
- Capn5 (calpain 5): (TS28, knock-in reporter)
- Nrxn3: (TS23, RNA in situ) PMID:7722633
- Utrn: (TS28, RNA in situ) PMID:7731967
- Fzd8: (TS28, knock-in reporter)
- Podxl: (TS24, RNA in situ) PMID:15661640; (TS27, RNA in situ) PMID:15661640; 2 more
- Gpr19: (TS28, knock-in reporter)
- Adamts4: (TS28, knock-in reporter)
- Adgre5: (TS28, knock-in reporter)
- Tnk2: (TS26, RNA in situ) PMID:16750431; (TS28, RNA in situ) PMID:16052498; 6 more
- Nrgn: (TS28, RNA in situ) PMID:20693275
- Gsk3b: (TS28, knock-in reporter)
- Slc6a4: (TS28, immunohistochemistry) PMID:19625505
- Epha5: (TS27, knock-in reporter) PMID:19326470; (TS28, knock-in reporter) PMID:19326470; 2 more
- Grm7: (TS28, knock-in reporter)
- Pcdh7: (TS27, RNA in situ) PMID:15905963
- Ppm1g: (TS28, knock-in reporter)
- Slc7a8: (TS28, knock-in reporter)
- Pip4k2a (phosphatidylinositol-5-phosphate 4-kinase, type II, alpha): (TS28, RNA in situ) PMID:15018809
- Pdyn (prodynorphin): (TS28, RNA in situ) PMID:10998124; (TS27, RNA in situ) PMID:10998124
- Med1: (TS27, RNA in situ) PMID:12270043; (TS28, RNA in situ) PMID:12270043; 3 more
- Prmt8: (TS28, immunohistochemistry) PMID:19576965; (TS28, RNA in situ) PMID:17512914
- Esrra: (TS28, knock-in reporter)
- Inka2: (TS28, knock-in reporter) PMID:36301793; (TS28, RNA in situ) PMID:26292052
- Elmo3: (TS28, RNA in situ) PMID:31521773
- Ric8a (RIC8 guanine nucleotide exchange factor A): (TS28, knock-in reporter) PMID:12971991
- Chst3: (TS28, knock-in reporter)
- Adgrb2: (TS28, knock-in reporter)
- Hip1r: (TS28, RNA in situ) PMID:24712472; (TS25, RNA in situ) PMID:24712472; 1 more
- Prkar1b: (TS28, RNA in situ) PMID:2619996
- Rarb: (TS24, RNA in situ) PMID:8199055; (TS24, immunohistochemistry) PMID:27405468; 4 more
- Frs2: (TS26, RNA in situ) PMID:15094036
- Ttc3: (TS28, RNA in situ) PMID:10473140
- Htr1f: (TS22, RNA in situ) PMID:16824687; (TS24, RNA in situ) PMID:16824687; 2 more
- Shank3: (TS28, knock-in reporter) PMID:25852484
- Mmp16: (TS28, knock-in reporter)
- Pip4k2c: (TS28, RNA in situ) PMID:15018809
- Tspan5: (TS27, RNA in situ) PMID:11472858; (TS28, RNA in situ) PMID:11472858
- Zeb2: (TS28, RNA in situ) PMID:15006694
- Gpr151: (TS26, RNA in situ) PMID:15111018
- Rgma (repulsive guidance molecule family member A): (TS28, RNA in situ) PMID:15053976
- Pvalb: (TS28, immunohistochemistry) PMID:33100228
- Fam120a: (TS28, immunohistochemistry) PMID:18413649
- Camk1g: (TS28, RNA in situ) PMID:17056143; (TS26, RNA in situ) PMID:17056143
- Prkar2b: (TS28, RNA in situ) PMID:2619996
- Cacna2d3: (TS28, knock-in reporter)
- Ntn1: (TS23, RNA in situ) PMID:21673655; (TS26, RNA in situ) PMID:21673655
- Phactr3: (TS27, RNA in situ) PMID:22766235
- Sorcs3: (TS28, RNA in situ) PMID:24715575
- Ppard: (TS28, knock-in reporter)
- Foxp2: (TS28, immunohistochemistry) PMID:12687690; (TS28, RNA in situ) PMID:12687690
- Nme1: (TS27, RNA in situ) PMID:17033939
- Prkn: (TS28, immunohistochemistry) PMID:11675120
- Prune1: (TS27, RNA in situ) PMID:17033939
- Gabra4: (TS28, knock-in reporter)
- Lats2: (TS28, knock-in reporter)

Further genes annotated to more specific terms (13):
- Kat5 (K(lysine) acetyltransferase 5)
- Gpr12 (G-protein coupled receptor 12)
- Rtl1 (retrotransposon Gaglike 1)
- Mef2a (myocyte enhancer factor 2A)
- Kif17 (kinesin family member 17)
- Tmod2 (tropomodulin 2)
- Fmr1 (fragile X messenger ribonucleoprotein 1)
- Vldlr (very low density lipoprotein receptor)
- Ppp1r1b (protein phosphatase 1, regulatory inhibitor subunit 1B)
- Rbfox3 (RNA binding protein, fox-1 homolog (C. elegans) 3)
- Fgfr2 (fibroblast growth factor receptor 2)
- Eomes (eomesodermin)
- Kcnq2 (potassium voltage-gated channel, subfamily Q, member 2)
